Organism: Saccharomyces cerevisiae S288C
Source: Saccharomyces Genome Database phenotype annotations

Genes whose perturbation gives this phenotype (2):
- CAN1 (arginine permease CAN1): reduction of function, classical genetics, SD-N containing proline and arginine, abolishes Can1-mediated inhibition of proline utilization in the presence of arginine in a pro1-Δ ca PMID:40690258
- HXK1 (hexokinase 1): overexpression, classical genetics, accelerated fructose consumption more than glucose consumption PMID:17955190

Further genes annotated to more specific terms (47):
YDR417C MRPS9 IES6 SSD1 XRN1 TPM1 VAM10 DUG1 CUP9 VPS36 SNF7 YPL073C NPR1 SSN3 DBR1 BNI1 NMA111 PAT1 SRP1 KTI12 RIM101 SRN2 SSN8 LDB19 AVL9
MRX6 ARP5 DEF1 EAF7 PHO13 CSM1 MLH1 MRP17 EAF3 SAC6 CIK1 UBR2 HAL9 YBT1 PHO2 SRB8 TOM71 TIF3 SSN2 LST4 VPS8 ARP8

Phenotype: nutrient utilization: increased
The ability to utilize specified substances as nutrients.
Child terms with annotated genes: nutrient utilization: increased (His-Leu) (46); nutrient utilization: increased (xylose) (1)
